Organism: Homo sapiens
Source: Enrichr library Enrichr Users Contributed Lists 2020
Set type: gene lists contributed by users
Resource: https://maayanlab.cloud/Enrichr

Genes (111):
- ABCA1 (ATP binding cassette subfamily A member 1)
- ABCG1 (ATP binding cassette subfamily G member 1)
- ADAM19 (ADAM metallopeptidase domain 19)
- ADAMTS2 (ADAM metallopeptidase with thrombospondin type 1 motif 2)
- ARHGEF17 (Rho guanine nucleotide exchange factor 17)
- ATP11A (ATPase phospholipid transporting 11A)
- AXL (AXL receptor tyrosine kinase)
- C1QA (complement C1q A chain)
- C1QB (complement C1q B chain)
- C1QC (complement C1q C chain)
- C3 (complement C3)
- C4BPA (complement component 4 binding protein alpha)
- C7 (complement C7)
- CA5B (carbonic anhydrase 5B)
- CCL2 (C-C motif chemokine ligand 2)
- CD177 (CD177 molecule)
- CHI3L1 (chitinase 3 like 1)
- CLEC3B (C-type lectin domain family 3 member B)
- CLEC7A (C-type lectin domain containing 7A)
- COL1A1 (collagen type I alpha 1 chain)
- COL3A1 (collagen type III alpha 1 chain)
- COL4A2 (collagen type IV alpha 2 chain)
- COL5A1 (collagen type V alpha 1 chain)
- COL6A1 (collagen type VI alpha 1 chain)
- COL6A3 (collagen type VI alpha 3 chain)
- CXCL1 (C-X-C motif chemokine ligand 1)
- CXCL2 (C-X-C motif chemokine ligand 2)
- CXCL3 (C-X-C motif chemokine ligand 3)
- DHCR24 (24-dehydrocholesterol reductase)
- ENPP3 (ectonucleotide pyrophosphatase/phosphodiesterase 3)
- ESM1 (endothelial cell specific molecule 1)
- FABP4 (fatty acid binding protein 4)
- FABP5 (fatty acid binding protein 5)
- FABP5P3 (fatty acid binding protein 5 pseudogene 3)
- FBLN1 (fibulin 1)
- FDFT1 (farnesyl-diphosphate farnesyltransferase 1)
- FDPS (farnesyl diphosphate synthase)
- FETUB (fetuin B)
- FOXO3 (forkhead box O3)
- GDA (guanine deaminase)
- GJA1 (gap junction protein alpha 1)
- GOLM1 (golgi membrane protein 1)
- GPM6A (glycoprotein M6A)
- GPM6B (glycoprotein M6B)
- HMGCR (3-hydroxy-3-methylglutaryl-CoA reductase)
- HMGCS1 (3-hydroxy-3-methylglutaryl-CoA synthase 1)
- IGFBP5 (insulin like growth factor binding protein 5)
- IL18 (interleukin 18)
- INSIG1 (insulin induced gene 1)
- KRT76 (keratin 76)
- KRT79 (keratin 79)
- KRT80 (keratin 80)
- LAMC1 (laminin subunit gamma 1)
- LAMP3 (lysosome associated membrane protein 3)
- LCN2 (lipocalin 2)
- LDHB (lactate dehydrogenase B)
- LDLR (low density lipoprotein receptor)
- MAP3K20 (mitogen-activated protein kinase kinase kinase 20)
- MCEMP1 (mast cell expressed membrane protein 1)
- MET (MET proto-oncogene, receptor tyrosine kinase)
- MMP12 (matrix metallopeptidase 12)
- MRC1 (mannose receptor C-type 1)
- MSLN (mesothelin)
- MUC1 (mucin 1, cell surface associated)
- MYLIP (myosin regulatory light chain interacting protein)
- NAAA (N-acylethanolamine acid amidase)
- NOTCH3 (notch receptor 3)
- NOXO1 (NADPH oxidase organizer 1)
- NPNT (nephronectin)
- NREP (neuronal regeneration related protein)
- NXPE4 (neurexophilin and PC-esterase domain family member 4)
- P2RY2 (purinergic receptor P2Y2)
- PBX1 (PBX homeobox 1)
- PDE5A (phosphodiesterase 5A)
- PDZD2 (PDZ domain containing 2)
- PIGR (polymeric immunoglobulin receptor)
- PLA2G15 (phospholipase A2 group XV)
- PLA2G2D (phospholipase A2 group IID)
- PLD4 (phospholipase D family member 4)
- PLEKHD1 (pleckstrin homology and coiled-coil domain containing D1)
- PTMA (prothymosin alpha)
- PXDN (peroxidasin)
- PYGL (glycogen phosphorylase L)
- RAB15 (RAB15, member RAS oncogene family)
- RGS1 (regulator of G protein signaling 1)
- RMDN2 (regulator of microtubule dynamics 2)
- RPL13 (ribosomal protein L13)
- RPL9 (ribosomal protein L9)
- RPLP2 (ribosomal protein lateral stalk subunit P2)
- S100A9 (S100 calcium binding protein A9)
- SCN3B (sodium voltage-gated channel beta subunit 3)
- SCUBE2 (signal peptide, CUB domain and EGF like domain containing 2)
- SERPINE2 (serpin family E member 2)
- SFTPA1 (surfactant protein A1)
- SFTPA2 (surfactant protein A2)
- SFTPD (surfactant protein D)
- SLC26A9 (solute carrier family 26 member 9)
- SOD2 (superoxide dismutase 2)
- SPACDR (sperm acrosome developmental regulator)
- SQLE (squalene epoxidase)
- STARD4 (StAR related lipid transfer domain containing 4)
- TGFBI (transforming growth factor beta induced)
- THBS3 (thrombospondin 3)
- TIGAR (TP53 induced glycolysis regulatory phosphatase)
- TM4SF1 (transmembrane 4 L six family member 1)
- TMEM163 (transmembrane protein 163)
- TNC (tenascin C)
- TUBB6 (tubulin beta 6 class V)
- UPK1B (uroplakin 1B)
- WNT5A (Wnt family member 5A)
- XRCC5 (X-ray repair cross complementing 5)

Gene set: CeO2 1wk
